# MISOPROSTOL

Organism: Homo sapiens
Source: DGIdb

Targets (7):
- PTGER4 (prostaglandin E receptor 4): agonist; GuideToPharmacology
- PTGER3 (prostaglandin E receptor 3): agonist; ChEMBL, GuideToPharmacology, NCI
- NPSR1 (neuropeptide S receptor 1): DTC
- SLCO1B1 (solute carrier organic anion transporter family member 1B1): PharmGKB
- PTGER2 (prostaglandin E receptor 2): agonist; GuideToPharmacology
- ABCC4 (ATP binding cassette subfamily C member 4 (PEL blood group)): PharmGKB
- PTGIR (prostaglandin I2 receptor): TEND, TTD, TdgClinicalTrial
